# ventral reuniens nucleus

Organism: Mus musculus (genes given as human orthologs)
Source: Harmonizome dataset Allen Brain Atlas Adult Mouse Brain Tissue Gene Expression Profiles
Set type: tissue
Association: gene-tissue associations by differential expression of gene across tissues
Measurement: gene expression by in situ hybridization

High expression (1146):
KEL, TRAF3IP2, DLGAP5, MED12L, SPON1, ZNF428, LYSMD4, ZNF226, RAD1, CLDN14, ZNF286A, BANK1, GFOD2, SHC1, PYY, MEPE, AKR1C4, PHF13, ZMYND19, AGFG1, YBEY, GHRL, MRPS7, KCNIP4, AGRN,
RHOC, HERC2, HAAO, PAXX, SMNDC1, HOXA4, CTXN2, SNUPN, PRKCH, IFNLR1, KLF6, GSTCD, PRSS45P, AKR1E2, TMPRSS11E, NAPB, ASB9, HACD4, SLC29A1, ANAPC7, TM7SF3, GPALPP1, TMEM8B, LOC152586, VPS52,
PRDX4, SDHAF3, IL13RA2, ELF1, DDX28, CHAF1B, ELF2, SLC29A3, STAT4, STARD6, PTK6, ATAD5, BMERB1, ACOT13, AVPI1, COL22A1, PLXDC2, GPR153, SUFU, ITGA2, TDRD7, GLIPR2, MLST8, OR10W1, PCK2,
ZNF407, SPOCK1, L1CAM, BLOC1S1, JAM2, ZNF865, WDR47, TSPEAR, MTX2, PGPEP1L, MMP20, NEURL2, SRSF9, CACNG4, ATF1, CRYBB3, SLC13A1, MARCO, ILK, PCDHGB1, TEKT5, RASL11A, HES1, TOX, ZNF423,
RAI14, GYS2, OXR1, ASPM, TMPO, ATP11B, TIMM21, GPC1, UBE2E3, ATG4A, ESYT2, MED11, PEMT, AVPR1A, RAD50, TMEM150A, EIF6, FGF2, IFIT1, CCDC136, FXYD7, ZDHHC16, RRAD, ABO, PLEKHH2,
SNAP47, GDPD5, MAGEE2, PDP2, FAM185A, MAP3K11, LOC100132146, SLC17A9, TGDS, PTP4A3, TTC5, COX19, TSPAN32, MARCHF3, ACMSD, FAM217B, GDF11, ATOH8, CACNB2, MAP1B, ADGRG6, LRRC15, PLK4, SOX13, ACSS3,
C4orf50, MARK4, AP1G2, NINJ2, POLA1, NKAPD1, GPAT3, GRK3, SLC24A3, PCDHA3, INTS3, SLC37A1, QPCTL, SIRT4, IL7, PCDHA11, BMAL1, KCNC2, ARID5B, COL4A1, ZDHHC22, POU2AF2, UTS2, ITM2B, ARHGAP19,
HEMGN, GJB3, LRIT2, SLITRK6, POU5F2, FZR1, CHEK2, CEACAM20, RCSD1, MBOAT1, NFATC3, CACNA1B, TTC14, TM7SF2, AKNAD1, AGGF1, ATOSB, SLC6A19, RALYL, TPO, GGNBP2, METTL8, ADSS2, VANGL1, CD3D,
EMP1, PIGV, CHAC1, LBX1, TSGA13, ADAMTS15, SPESP1, REST, ZPBP, QPRT, FGR, ZFP41, PDZK1, ANKRD34C, IYD, CR1L, AKR7A2, KLHDC3, RAB3A, CSPP1, FBXL13, RAB3C, KLHL40, ZNF462, AGBL2,
LCMT2, LIF, B4GALT3, CLK2, ABCC5, SLC16A8, CHRNB2, PTPN4, GRID2IP, MTHFS, NIPAL2, KCNK16, EPS8L2, GTF2IRD1, TM9SF1, MAMSTR, ANKRD2, SLC5A9, IL36R, VPS72, ACSL3, CNTN3, ANKRD23, CALB1, SLC39A12,
PPARD, CRYL1, TMEM179B, TUBA1B, ALDH4A1, CCNC, MS4A8, INPP5A, MUC15, TSPAN33, MAK, FLNB, PARD6B, SYDE2, TECTA, ARHGEF16, POLK, FRAS1, GLI1, TLL2, HRH3, EIF2B3, WRAP73, NOXRED1, TMEM229A,
PBDC1, ACSL4, POLR1D, LAMA4, DEFB116, UCHL1, NTNG1, CREG1, XIRP2, CEP55, CCDC27, SIGIRR, CWH43, PTBP1, CRMP1, IFNB1, GLT6D1, MEOX2, VWA5B1, SUB1, MRPS28, UPK3B, SLITRK3, SEPTIN10, PEX2,
ADGRA1, DEDD, ORC2, KLF8, DPYS, FAH, ECT2, SLC1A5, BBX, ADARB1, PCDHA1, CRAMP1, SART1, CENPK, UTP14C, AGR3, ACSM2A, MB21D2, GNGT1, TLK2, FGF23, EQTN, GABBR2, PRDM1, OGG1,
CDH24, PPP2R5D, NEIL2, TNN, SLC28A3, XYLT2, ADPRHL1, ATF4, ZBTB10, AMD1, USP53, CLASP2, UCN3, HOOK1, RGS11, SLC23A2, AKAP7, CNN2, ARHGAP6, LRTM2, NMUR2, NCOA5, ADRA2B, MAOB, CNOT11,
CTNNBIP1, KLHDC8A, OPN1LW, RIMS3, FAM53C, ADH4, CLEC1B, MRGPRD, TRAF4, FOXJ2, MAP3K21, TGFB1, PLEKHG1, PCDHA4, FOXR1, CGA, PARD6A, ABHD12B, CTDP1, FABP3, IPO9, SCGB1A1, CLNK, CAMK2D, PLPP4,
KRT84, CSNK2A2, SPTAN1, TRPM6, SERINC4, ZAP70, ATP10A, LEF1, SHISA9, ADAM21, NANOG, COMMD4, GDF15, PMVK, ARL14EP, B4GALT5, PPARGC1A, CD300LF, PTPN3, C9orf40, TRPS1, CHRNA4, NTAQ1, GGPS1, IL5RA,
EIF4E2, YY1, FTSJ3, SLC26A1, ITGA1, LTO1, TMEFF2, ALX3, HSP90AB1, KLHL25, TCF7L2, DCLRE1C, CYP21A2, CRYBA2, STMN1, PLCXD2, PIK3C3, ARVCF, PHF7, FABP6, SLC13A5, GABRA4, SMTNL2, TLR1, EML1,
ERICH3, FAM50A, WDR38, SLC35E2B, SMAD1, OSBPL1A, LOC102288414, GUCD1, CLMN, LARS2, CORO2A, SIRT1, COA3, AFP, SLC29A2, VAPB, CYB561A3, HSD17B6, PTPN14, NTPCR, ADAM29, HINT2, P2RY1, TAS2R31, MMP1,
BLOC1S5, STK25, KCTD10, AP2A1, FHDC1, TOX3, UQCC2, SPTBN1, TFAP2E, GABRG3, IQCF1, TDRD1, SNTB1, ENOX1, SLC39A8, WDR45, SLC30A4, SNX29, RAMP3, SCAND1, TMEM258, DCT, CYLD, SUCO, RAPSN,
RGS16, FFAR4, NLRC3, BOD1L1, TNNT1, SYT8, GRK5, ZSWIM5, MDC1, SCP2D1, MGAT5B, ROBO1, IER3, PRPF38A, NDRG4, BAK1, DDHD1, CDC25C, ZNF804A, MFSD1, SNX8, RREB1, SH3KBP1, SLC6A7, BLOC1S2,
MYEF2, TMEM164, GPR4, FMC1, SYCE1, MCM8, CACNA1C, RTL3, OPRM1, ANKRD52, C20orf173, GPR15, GJC1, SNORC, PRSS21, ALOX15, C1D, CD300LB, FGL1, WWC1, BICC1, ZNF658, CDC14B, PTF1A, VGF,
REM1, FBN2, CAPN6, BTBD6, GBX1, C1orf210, GPATCH8, SPEN, UNC80, MOB3A, VGLL1, GSC2, TAF1, ARID4A, STX3, SPTA1, COL15A1, AMN1, OXCT1, MPLKIP, TFEB, ARHGAP28, SLC35B1, ATXN7L3B, LYPD8,
ACVR2B, MCM3, SEC61G, KLK9, C18ORF21, EPHB3, LMAN1L, TLR9, EXOC1, CTNNA2, PLCB4, PSPN, RBFOX1, ALDH3A1, FBXO17, DUS4L, GPM6A, CD69, RORA, DYNC1LI2, SF3B2, OR52D1, EGR4, SLC10A6, TAAR5,
NADK2, NOX4, ZNF639, BRF2, SAMD5, RDH12, CIB3, PTH1R, RIMS2, RNF186, DKK2, WDR4, KCNJ9, SLC13A2, EBP, ASB15, SMAD5, MAPK1IP1L, LEFTY2, DNAAF19, CHST10, INPP4B, PTGER1, SLC15A5, TSPAN4,
ALDOB, ZDHHC17, RNASEK, SELP, P2RY14, TSPAN14, ADAM11, CDK5R2, FAP, SEMA6A, USP51, NCBP3, PRELID1, LTN1, PSMC3, BRDT, SZRD1, GCC1, DPYSL5, TERF2, TLX2, POLR2F, NDUFAF8, SLF1, TTC27,
FLOT1, LAPTM5, NT5DC3, CRYBG1, CHD8, ADGRB3, DDB2, DPP10, SLC16A5, IDS, GBP5, ACIN1, FAM20C, HPF1, ZNF365, A4GALT, SH3BP4, TUBGCP5, F11R, GNG2, RHBG, MSL3, PPWD1, ITPK1, MOSPD2,
ALPI, PRIM1, ALK, CHML, FBXO42, MPV17L2, SPMAP1, AP3S2, MRPL34, BLVRB, BCL3, RIOX2, SOX2, SEPTIN2, HDAC10, SGK2, SNX31, GSS, PKHD1L1, OR14J1, AFF1, C16orf95, C14orf180, NMNAT2, BSDC1,
DYNC1LI1, MMP15, APIP, ADAMTS14, GP1BB, FKTN, TLN2, KIRREL2, STOX2, BCL10, EHMT2, ASCL2, RFLNB, SLFN12L, PPP1R13B, SHISAL1, RPL21, TWNK, PCDHA10, ATL1, CRTC3, RASA4, REPS2, CDKL5, CABP2,
CYTH2, EVA1B, POP4, PTPRH, L3MBTL3, CACNA2D3, CLEC4G, BCLAF1, PSMG1, CAMK1G, SNX7, UFL1, CCT6B, GRB7, TIMP3, PCDHA2, SLC16A13, PEAK1, KLKB1, CCDC134, PSMD8, FAM174C, ZNF35, YJU2, PAPPA2,
MPZL1, EBI3, NR2F2, MPDZ, GPAA1, CLDN22, SOCS6, NIN, DRAM1, ACSM5, NDFIP1, RBM19, LILRB3, GADL1, SNX6, PAMR1, ZNF565, NUDT18, SPEM2, URM1, SUV39H2, DSC2, SHC3, EEIG1, BNC1,
TBK1, CNGA4, ERG, STUM, AMOTL1, CSF3R, R3HDML, AKAP13, GNAO1, TMEM131, HSBP1, KCNS2, TPST1, PRKCD, UBALD1, GPAT2, FREY1, GALR2, IL27RA, MYD88, DCTN2, DGKI, SERAC1, CCNDBP1, HVCN1,
LRRC7, EPB41L4B, C1orf54, RIDA, STAT2, SH3BGRL, AEBP1, OSBPL3, PTBP2, PPP1R3A, CTNNB1, CIMAP1D, MBIP, SIM2, SECISBP2L, KIAA0825, IFI35, DYNC1H1, HSF5, POLR1H, NUPR2, BTLA, PTCRA, PGLYRP3, SHOX2,
RPL3L, SAP18, DCAF6, CDC5L, SVBP, SIGLECL1, NEDD8, PRKCG, RAD51, OTOS, PCDHB5, POPDC3, CPNE7, SERGEF, PLGRKT, EVI5, ARMC10, TM4SF20, SCEL, ETS1, CBLN4, ENDOU, MOSPD3, MTR, GRB14,
MEP1B, SPATA22, OR13A1, AK2, POLE, NECAB1, FRMPD4, UTP4, LIMA1, MYT1L, GRID1, CATSPERB, MAT1A, CASP4, RAB5C, IAH1, FARP1, SCGB3A2, FBXL3, SPN, HEXD, ADARB2, HOXC6, TLE2, GRM1,
IGFBP5, ARSJ, FRYL, RPP40, MYOCD, CRACR2B, OIT3, B3GALT1, STXBP4, AVP, BZW1, RXFP1, SH3D19, AK5, CFB, PPP4R1, SERTM1, APOBEC4, ELP2, PPM1N, CDAN1, PPP4R4, ALPK1, FZD2, NSUN6,
NPBWR1, MIER2, PTGES3L, PHACTR3, LY6G6C, LGALS12, SLC17A6, THY1, UNC119B, BARHL2, OPN4, NUP85, ITGAE, KDM3B, CD72, ANKRD27, FOXD4, CEL, FMNL3, EFNA4, PPP1R3D, TRMT44, LHFPL2, CPA4, DPEP2,
IGF1R, ELMOD3, TADA2A, STX11, CENPU, NXPH1, RNF152, KPNA2, SPATA20, ZNF18, ATP1B4, POT1, ARFGEF2, SCAP, CCDC125, PRKG2, F2R, SERPINB9, CREBBP, GPR158, IREB2, NUP160, AGBL3, ATP7A, RNF6,
LDHD, KIAA1328, PDP1, PHKA2, OR7A17, RCN1, GRM4, CCDC116, MIF4GD, ANKRD34A, FBXO43, PLEKHA5, GPR12, THADA, FCGR2B, CDKL4, GDF5, SYCE3, CDH8, DOP1A, NPHP3, DLGAP3, MXD3, SGO2, IRF8,
CHKA, CRELD1, ATOH1, SLC22A15, CRYGS, BARD1, RAP1GDS1, SRPX2, ARHGAP4, UNC93A, GRM7, TP53, AMIGO3, CFDP1, DEPTOR, DNAJB9, ZNF473, AGXT2, ITGA8, KIRREL3, RAB37, PI4K2B, UGT2A2, TYMS, CLEC6A,
ZSCAN21, NEK1, HMGB4, PRDM14, CCDC81, FLRT1, CTNND1, NEMP2, OR51S1, PCDHB12, CCDC57, LONP1, TMEM266, KMT5B, OS9, TEKT4, ATAT1, PPEF1, CIMAP2, DOK2, TXNRD1, ATP2A2, PPP2R3A, NR2F1, SYT9,
LRRTM1, ZNF569, FAM227B, ME1, GSK3B, ATP2C1, CFAP157, ZMAT4, ADHFE1, APOA1, OR1B1, DRC4, APOA5, LLGL2, P2RY6, TOR1AIP2, IL1RAP, FRMD4A, TBX10, ZCCHC3, RAB9A, SYNPO2L, SERINC1, SRPK3, CTRL,
ZDHHC18, GPR82, AXIN2, HECW1, PLIN4, LHPP, ZNF91, DCTN1, ARL9, RAB4A, SRGAP1, DHRS1, TNFSF13, RNF169, BRD7, SYCP3, RCN3, COL24A1, CANX, TOB1, IGSF5, MICAL3, SYP, ACTBL2, LENG9,
EPHA1, GGN, SH3GL3, MOV10, PRRT4, CASQ2, FGF12, ARMC12, SH2D4B, AKNA, TANC1, BSX, FCER1A, LRRC72, EBPL, LAMP3, YWHAQ, SERPINA12, GALNT17, SHOC1, CDK2, IFNE, SLC30A10, IL33R, RGMA,
CISH, AATF, HR, OR7C2, CNTN4, ENTREP1, SPINK8, FIGN, MYSM1, ZNF726, F8, SENP8, SLC10A7, ENDOG, ALOX5, CACNG5, HSPA13, CACNA1G, GSC, DNAAF9, GALNT5, TAS2R16, ITGA5, RUSC2, POLR1F,
OR10Q1, ERC1, GUSB, GPR55, NRIP3, PKP2, TMEM208, HCRT, RGS7, BRMS1L, OR1I1, CDH7, OTOP3, DARS2, NT5C3A, RXFP2, HSPBP1, EPHA5, XKR9, MYCBP, ANO6, FBXL21P, DNTT, ACSF3, DNAJC13,
CLEC7A, HOMER2, C1QTNF7, OR52I2, USP40, TACR2, MEIOB, TMEM41A, GDPD3, SLC4A3, PSMA5, DAND5, POU4F1, ADAMTS19, NRL, CYBB, RSPH14, HPDL, ZSCAN26, ADAM30, RBM39

Low expression (457):
SLC22A25, OMD, DLGAP2, SNX17, RAPGEF5, LRRN4, ENPP2, SLC28A2, PADI3, SPATA3, TMEM135, NAPA, SHPK, MED26, WDR27, THAP12, KRT15, ELMOD1, IGFN1, TSTD1, SYDE1, ARMC3, MEIOC, ENDOV, ZNF672,
SF3B4, MRPS6, DPM2, ZBTB39, NR6A1, SLC7A14, PDPN, CYP27B1, KLHL27, NUCB1, F2RL3, HMGCL, SLFNL1, KCNS3, GARIN5B, VARS2, TUBAL3, ZNF469, ARFRP1, NEIL3, DHDH, PRICKLE3, RAB39A, KCNIP1, HOXC13,
STX12, CNGA1, SLC4A7, AADACL4, GPR143, XPOT, OXA1L, SCFD2, RASL11B, TNK2, PEAR1, PLSCR5, DENND3, RAP1GAP2, PSENEN, ARHGAP15, NDUFA8, RBIS, TTC16, F9, POP5, CLIP1, TFDP2, C2orf69, BDKRB2,
MIEN1, PROS1, SGCA, CLBA1, LIFR, VSIG4, CFAP221, DPP3, TMEM205, MYO7A, EIF3K, GULP1, PIGC, TMEM14C, GORAB, MBLAC2, BTG3, SP6, KLF12, TNNI3K, RAB33B, SLC6A15, MFAP1, TAAR6, CCDC14,
RALY, MAPRE1, ZBTB11, CCHCR1, TNFSF12, HOXB5, TCN2, COX17, ALKBH5, MIOX, PDLIM4, NLRP6, KLB, GSTM5, ALKBH6, TPP1, TTR, DIAPH1, TFAP2A, RAPGEF4, KLHL7, POLR1B, PSMD12, CBY2, IER5,
HTR3B, PPIB, CAMK2G, PHOSPHO1, LRRC55, LCK, ACOT8, ARL5B, XKR6, SF3B3, GZMH, BARX1, GORASP1, TOMM34, CXCR5, TSLIG3A, PHLDA2, C12orf42, EIF1AX, MDGA1, KRT25, APOA4, C2orf76, FBXO24, TMEM178A,
LEFTY1, MAX, GID4, TMTC1, IPPK, AHDC1, ADAMTSL5, RPS6KA6, FOXRED2, RNF157, ST6GALNAC6, IAPP, TTC23, POFUT1, S100A14, PAFAH2, JAK1, JMJD1C, GTF2E2, MARCHF10, VWA3B, KRT76, TFIP11, ECRG4, RPUSD1,
HTRA1, ADTRP, UNC5A, PRAM1, RNF208, KCNG4, HYCC1, MAD2L1, SSTR3, ARL6IP1, SLC16A2, DNAJB14, LYSMD2, DCPS, ABCB6, CDCA5, FST, NDUFA12, SOCS5, BMPR1A, ITPA, LOC728763, SYTL1, PSKH1, RBCK1,
NUMA1, ACP1, SLC5A6, RPTOR, LDOC1, RHOD, MBD3, PDZD8, ZBTB48, TMEM35A, DHRS7, PKD2, TASL, IL23A, SCG3, TRA2A, NOBOX, SLITRK4, MCL1, GPAM, LDHC, SLC37A4, TBC1D9, FBXO40, KATNIP,
GPSM1, DISP2, DCHS1, IGFBP6, FAABTP, ZNF382, MMP2, TFRC, GPN2, LAMP5, NDUFV1, SNTB2, ZNF282, AFDN, THOC2, GARIN2, PELP1, GBGT1, C1QTNF5, GFRA4, FBXO27, STARD8, MRPL24, TM4SF4, FLNC,
CDK2AP1, NMU, MZB1, OAZ2, SLC5A11, POP1, USPL1, POLR2D, WDR62, COL23A1, CUL3, CFAP96, TRIM38, SLC35D4, ROBO4, LAMTOR1, CYGB, WDR18, THOP1, MZT1, HSPB1, BID, MTMR2, ATP5PO, MTHFD2,
PSMB10, ZFAND2B, SLC25A19, TGIF2, CCDC80, SLC4A1, FITM2, F7, POLR2B, SLC25A21, SAP30L, BZW2, TLR6, SCMH1, NFAT5, SMARCAL1, CCDC126, FBXW5, BMP3, CIAPIN1, GPX6, CPA2, ZNF710, IKZF5, PGAP4,
GINS4, ORC6, MGRN1, LRRC58, PSPH, TOMM70, MTHFD2L, MAMDC2, TSC22D2, RUMY1, WDR73, ANKLE1, TMEM60, TP53BP2, DNAL1, TAB1, C12orf43, YPEL5, LOC728392, PDE8B, DMRT1, RBM26, PDGFD, GDF9, STAC2,
OTUD6B, LOC646862, CALN1, EGFL6, TMEM120A, C1QBP, ZC3HAV1, FAT1, FIGNL1, TAMM41, MAGI2, ITIH4, HYAL2, PFKFB3, CCDC171, MCEE, CYB5D2, RNF139, QRICH1, CCDC93, JAGN1, PRP4K, PHYHIPL, SNRPB2, POPDC2,
APOBEC2, MIDN, TRIAP1, NEDD1, PRSS22, ZC3HAV1L, PNKD, PEX26, ANAPC13, ITPRIPL1, SVIL, TRPC6, XRN1, COQ10A, NFIB, ABLIM2, CNTF, PPIE, ABHD14A, HMOX1, TLE3, CCR1, RPF1, B9D2, PKHD1,
CHRNA7, EPB41L1, LCMT1, SLC30A8, FXN, GGT6, SRGAP3, TMEM143, RBM34, PRXL2C, REN, SOAT2, UBIAD1, LRRC66, ROGDI, HPD, OAS3, PSD4, ITPRIP, PAK6, POLE2, MRPL11, C9orf50, TXNL4A, ASF1B,
LARP7, CHRD, TMEM43, RBM46, STON1, MEGF8, PLEKHO1, PSMD10, WDR55, C16orf90, CHST15, TAOK3, FAM162A, USB1, PTPRE, PPP1R3B, RBP1, SELENOK, TCTN2, FUNDC1, SLC52A2, FEM1A, CSRP3, PROX2, PDIA4,
KRT6B, RMND5B, DDAH2, HMOX2, TESC, POMT1, ATP8A1, PHACTR1, PAQR3, KHK, SH3BP1, APOL2, CFAP184, CLN8, MEAF6, ASIC1, CUL2, NGEF, NETO1, IRX4, CRACR2A, GSE1, LXN, LYRM1, BORCS6,
ZBTB16, ZMYND10, ALG1, ATP2B3, RFX2, CIC, RUNDC1
